Organism: Homo sapiens
Source: Harmonizome dataset GeneRIF Biological Term Annotations
Set type: biological term
Association: gene-biological term associations from literature-supported statements describing functions of genes
Measurement: association by literature curation

Genes (21):
KCNQ4, IL5, TNF, GDE1, TBXA2R, TRPV1, ABHD4, BCHE, FAAH, DAGLB, GHRL, MGLL, ENG, CNR1, INS, NAPEPLD, IL1B, CNR2, PTGS2, HCRTR1, ADIPOQ

Gene set: endocannabinoid
